# uterine cancer

Organism: Homo sapiens
Source: Harmonizome dataset DISEASES Text-mining Gene-Disease Association Evidence Scores
Set type: disease
Association: gene-disease associations from automated text-mining of biomedical literature
Measurement: association by text-mining

A female reproductive organ cancer that is located_in the uterus. (Human Disease Ontology, DOID_363)

Genes (746):
ESR1, PGR, PTEN, MLH1, MSH2, TP53, MSH6, PMS2, ERBB2, JAZF1, ESR2, KRAS, PIK3CA, NRAS, HRAS, MTOR, AKT1, SUZ12, ARID1A, NUTM2A, CDH1, HSD17B1P1, CDKN2A, CCND1, WFDC2,
PLOD2, PARVA, SGO1, YWHAE, CDC42SE2, EGFR, MEAF6, PCNA, CALD1, CYP1B1, SHBG, CTNNB1, IGF1, NUTM2B, TNS1, PPP2R1A, GNRH1, RB1, PMS1, EMP2, BRCA1, FGFR2, SULT1E1, CYP19A1, MMP2,
GPER1, ESRRA, PTGS2, VEGFA, KRT7, PAEP, YTHDC1, CYP1A1, POGLUT1, WT1, EPM2A, POLE, IGFBP1, SMUG1, GNRH2, CAPS, BAX, AKR1C1, HSD17B2, MMP26, CALB2, FBXW7, BRCA2, HSD17B1, INS,
THEMIS2, ETV5, PHF1, MMP9, AKR1C3, HIF1A, MDM2, MKI67, MMP7, RABAC1, RASSF1, KRT20, TYMP, AR, COMT, MSH3, CTSD, EBAG9, ARSH, EZHIP, POLD1, BCL2, FOS, IGFBP3, LNPEP,
HOXA10, CD44, LEP, CD34, KLF9, TGFB1, CASP3, PAX2, REEP5, BIRC5, GNG5, SLC39A10, HSD17B6, FGF2, STS, TRIM27, SLC2A1, ESRRG, ZC3H7B, CHFR, HDAC9, MBTD1, CLDN3, GNRHR, SYP,
INHA, COPZ2, RNF183, CDK2, TGFBR2, GET4, WNT7A, CDKN1A, AFP, L1CAM, IGF1R, CAPG, MIB1, TERT, CLDN4, CYP17A1, SFRP4, RALA, PIK3R1, STK11, BUB1, SULT2A1, HOXA11, PLAU, CCNE1,
ALPP, CASP5, IGF2, ZEB1, FOXO1, CDH13, ALPG, ALPL, HSD3B2, FASTKD1, SKP2, JUN, TIMP2, EPS8L2, HBA1, PAX8, ADIPOR2, KRT5, ANXA5, TIMP1, EIF2AK3, LMBR1L, CDKN1B, SRMS, MIR130B,
RPS6KB1, HBA2, CDK4, SCN10A, EIF4EBP1, AKT2, EZH2, ADIPOR1, CHTF18, RPS6KC1, GPR101, BHLHE41, AKR1B10, EIF3A, UBA52, CASP8, EMX2, NUP54, LTF, PARP1, DKK3, NYNRIN, VEGFC, CCNB1, PPP1R16A,
PKM, ENO2, TNC, PLG, AKT3, RPRD1B, SNHG29, MTF2, DNMT3B, LEPR, BMI1, POLI, HNF1B, STAT3, CYP1A2, ANGPTL5, KDR, PDPN, DNMT1, SOCS2, NOP56, STOML2, SDC1, HNF4A, PSPHP1,
HNRNPDL, CDH2, NOTCH1, ARMC3, CDC42SE1, F8, HSD3B1, AHR, IDO1, FGF3, MUTYH, SMARCA1, TMCC2, CTDSP2, HNRNPC, TRIM25, IDH3G, FGF1, CD86, PIWIL1, EPHA2, IDH3A, CDK6, XRCC3, CSF1R,
SFN, PSG6, TWIST1, TAP1, NCAM1, HEATR6, LEF1, PROM1, PHF5A, SULT1A1, HAS3, MLANA, OVGP1, SOCS4, IDH3B, TNFSF10, WNT1, CIRBP, RASA4, CD68, MTA1, SCGB1A1, KRT8, MET, FSCN1,
ARHGEF1, SST, RAD51, VPS11, ERBB3, VIM, GSTP1, ENG, TCEAL7, B3GAT1, BST2, AREG, DYNC1I2, PCBP2, CYP3A4, GAL3ST1, MT1E, WNT10B, FGF4, MAP3K8, GNG12, FHIT, FOXA1, AKR1D1, CXCL12,
FZD5, TCF4, CSH1, XRCC2, MAPK1, SRC, SLC7A10, CGRRF1, RAD51C, PIMREG, GMIP, RAB11FIP1, AMHR2, ALB, FN1, DKK4, FGF22, CDX2, CSH2, FLT1, ESRRB, FASN, TGFB3, RRM2, GNG11,
SERPINC1, CD109, SMAD4, DICER1, EZR, CSF1, SESN3, XRCC1, SOX4, PPIA, PELP1, ERAP1, ITM2A, SYDE1, CHD4, KLF5, PIK3R2, GREB1, CRHR1, RBL2, IGF2BP3, TRO, ERBB4, IGFBP7, IGFBP2,
BCL2L1, ASF1A, ZHX2, CRHR2, CPNE3, PROK1, DENND1A, PKLR, ACP3, MAPK3, SRSF3, DUSP6, CA9, SCGB2A1, PLXNA3, SLC22A17, OLFM4, TFF3, PRL, TROAP, LHX9, TXNL1, ENOSF1, AKR1C4, TGFB2,
CEACAM1, KLK4, ENDOU, KLF17, FOLR1, XIAP, HPSE, MCAM, ARTN, TNF, TSC2, ANXA2, LARS1, ZEB2, EPM2AIP1, PLD1, C19orf33, C1QBP, ACD, ILF3, GRN, FGF7, LGALS1, KIT, PTGER4,
PTPA, HK2, MNX1, MSLN, HPN, BCOR, ENOX2, MMP1, NCOR1, TIMP3, SCUBE2, CHAF1A, PIK3IP1, DACH1, DDX1, HSPA4, CARM1, LCN2, KRT18, HAS2, EPHB4, LAPTM4B, KISS1R, SERPINB2, CLDN7,
ORM1, TOX4, PMCH, RAB32, FASLG, HNRNPA1, HYAL2, FTO, C1D, ERCC5, CHEK2, CHRM5, CAVIN3, CTNNBIP1, MMP11, OXA1L, ZNF675, ERVFRD-1, MTMR12, SPRY2, RASSF7, CYP2C18, IPO13, CASP9, CAPN9,
HSP90AA1, RNASEH2A, FGFR1, B3GALT4, OLFM1, DACT2, GRP, RPS6KA6, SMAD2, EPCAM, POT1, NR1I2, HAS1, EIF4A1, TEK, INSR, MLH3, ERCC1, MAP3K4, RPS8, CASP7, SMAD3, ERRFI1, SLC22A16, LYVE1,
CLCN6, RUNX1, E2F4, MTDH, NKX2-1, UGT1A6, CRELD1, ITPKB, MIR15B, FGF16, TAGLN, MB, HYAL1, CCNG1, FOXP3, SPARC, FOXL2, UGT2B7, CREG1, RXFP3, PTGER1, PPP1R13B, PTHLH, MBD4, ID1,
IL11, MYOG, STAR, CDCA8, CLEC18C, IL1A, STOM, KAT2A, MUC20, NAV2, UBA3, HMGA2, ANGPTL4, ITIH1, IVL, SPP1, PPME1, MIR32, CLEC18A, FNTA, SEC16B, GSK3B, PLCB4, BAG1, CD82,
CRY2, TGFBR3, AP1AR, PEBP4, FFAR4, COX8A, PEG10, TNFRSF21, SARNP, JPT1, SIGLEC10, PSG5, PTPRC, NACC1, HNRNPF, NPW, CSF3, HNRNPH1, FLI1, WWP2, LSS, CHRM4, GALNT1, JPH2, ECEL1,
GRB14, U2AF2, FGA, ITGB5, TGFBR1, HRH3, HNRNPL, AMELY, EFNB3, RAB23, PDGFRB, AMELX, DNAI1, NXN, HCN4, ELOB, PFAS, OR2AG1, HDAC7, NANOG, HHAT, ELOC, CLEC3B, TCEA1, EIF4G2,
RBP2, DMRTA1, NLRP12, BPIFA1, JPH4, SOX2, SMARCB1, SLC2A8, TP63, OSMR, SMARCA4, IFITM1, SMARCA2, KCNH6, TLE1, SCG2, ATF2, BRDT, KRT4, CHMP2A, LIMK1, SLC22A8, PLAG1, SLC2A12, LRPPRC,
CHST14, CRABP2, EPAS1, ITGA2, HGF, LIFR, BMP2K, NDUFS2, HNRNPK, HSPB8, SOCS3, MATN3, FLNB, FXYD1, KCNJ13, ARPP21, ACOT7, TSG101, RHOB, PGF, USF2, AGTR1, UBR5, SACS, MUC5B,
PSMD10, COL4A1, CD38, PPP4C, PDGFRA, ITIH4, TFRC, SSX1, OXTR, MUC1, FGGY, MUC6, GCGR, UNG, MGP, LBP, HSPB1, KRT16, EFS, SS18, BMP2, ESD, ANO1, ROCK1P1, WIPF2,
CLEC3A, RER1, CLEC2B, GP5, FOXP1, SLC45A3, NFYA, SPRY4, HOXD10, PTGER3, PPP1R13L, RAB25, FSTL3, VAMP8, VIL1, HLTF, PTGES2, UCN, YWHAZ, PPL, PTGFR, TBX2, NEU2, FST, PRB2,
EPHA1, PPP2R5C, ETS1, FSCN3, CIB2, ODC1, CD3E, HSD17B4, CRY1, ADM, FSCN2, PIP, RBP1, TRIO, HS3ST2, TMEM51, AURKB, TPGS2, HDAC8, SERPINA6, ELF3, NUP88, SLC7A5, TCERG1, EFNA1,
CCN4, NDC80, MDK, CXCR2, RCAN1, NFAT5, FAM3B, MYCN, GGT2P, KLK3, CXCR1, NAPSA, TAF8, MIR181C, BRD7, CEACAM5, AZGP1, PARP15, THBS2, ADAMTS1, CHGA, CXADR, TM4SF1, MLPH, GLRA1,
CDK7, SMARCE1, ADAM19, GPX3, ARHGAP6, PIK3CB, SPAM1, CTRL, UPK3A, PPEF1, ERVW-1, NDRG1, APBA2, ALPI, FTH1, FTL, TFF1, SMARCD3, PRB3, ITIH2, CCL7
